# GO0010193 response to ozone

Organism: Homo sapiens
Source: miEAA, miRWalk GO mature

microRNAs (4):
hsa-miR-191-5p hsa-miR-204-5p hsa-miR-21-5p hsa-miR-335-5p
